GO term: response to 11-deoxycorticosterone
Species: Canis lupus familiaris
Database: Gene Ontology annotations
Description: Any process that results in a change in state or activity of a cell or an organism (in terms of movement, secretion, enzyme production, gene expression, etc.) as a result of a 11-deoxycorticosterone stimulus.
Identifier: GO:1903496
Parent terms: is a response to mineralocorticoid; is a response to alcohol; is a response to ketone
Aspect: biological process
Evidence codes: IBA biological aspect of ancestor; IEA electronic annotation

Genes annotated directly (1):
- CSN1S1 (casein alpha s1): involved in, IBA; IEA
